Organism: Homo sapiens
Source: ChEA3 tissue library, skin
Content: genes co-expressed with the factor in samples of this tissue

Co-expressed genes (300):
AFF1 CLIP1 FAM135A KMT2E TET2 AFTPH HIPK1 TJP1 ABLIM1 TET3 PLEKHA1 MPP7 ZC3H11A BCL11B ARAP2 ATAD2B NEBL MRTFB MAP3K2 HIPK3 SMARCA2 LRRC8B VPS36 CCSER2 DOCK9
MED13 RORA ZC3H6 NCOA2 PCF11 SH3D19 MFSD6 HOOK3 KLF3 SPOPL FBXW7 RELCH TPRG1 MAP3K1 LY75 JMY PPM1L GRHL2 XRN1 NFIB CLINT1 BCL11A BRWD3 GAN PCMTD1
HYCC2 P2RY14 RAB6A CLCN3 CNOT6L KLF8 P2RY1 HECA PRDM2 PDCD4 MAP4K5 DLG2 EXPH5 TULP4 REST TIAM1 RNF149 TTC39B TNFRSF19 NFIA UBN2 RAB10 NAB1 AADACL2 CCDC6
TANC1 ETV3 SH3BP2 CPEB2 CLEC2A CLPX DDI2 ABI1 DSG1 MAF SLC15A1 CD1E MAL2 TMEM106B PRRG4 EFCAB14 SIAH1 RMND5A HEATR5B DSC3 SASH1 GLCCI1 BAZ2B CD1A CDC42SE2
YPEL2 SERPINB13 LRATD1 KIF13A RC3H1 FOXN3 BPIFC RAB14 NIPAL1 CLEC5A L3MBTL4 ITM2B HAL PLEKHF2 SLC44A1 OTUD7A LRRC1 KLF5 SLC28A3 MARCHF1 ZNRF2 ZBTB43 PPP1R2 PUM2 TAF1
FEM1B YTHDC1 MKRN1 FGFR2 IPMK MUC15 MBNL2 GRIP1 NUDT4 ATF7IP ARID1B YTHDC2 PIK3C2B OTUD1 PJA2 RNF144B ARL5A LRIG2 CSF2RB ELOVL7 KIF21A ZNF273 ANKRD12 PERP BRAF
UBE4B MAST4 RAB3D CPEB3 CLDN8 NPNT EGLN1 PTGER3 SLC22A3 TC2N ERN1 SHTN1 GCH1 HLF HOMER2 TMEM65 DAAM1 RP11-504P24.3 RETREG1 GPBP1L1 CA13 MCTP2 MYO6 FOSL2 EPPK1
EPS15 SLMAP BCL6 PLA2G4D PPP4R3A ARHGEF35 ENDOU ANKRD46 ITPRID2 SDR42E1 SLC16A10 ATP11B KDM7A EXOC6B CPEB4 OSBPL8 ARFGEF1 SLC12A6 C21orf91 GAB1 ELK4 SMIM14 PCYT1A AXIN2 N4BP2L1
NCCRP1 ASXL2 CILK1 MBTD1 EMP2 ATP7A MPZL3 MYB RCOR3 ZDHHC21 RABGAP1L EGR3 STK24 IRF2BP2 DICER1 CD9 SPTLC3 IQANK1 RAB1A XCR1 EMB PPP1R14C FOXO1 TFAP2C TRAPPC6B
SUCNR1 LPP AC025335.1 ZC2HC1A UVSSA EIF4E3 RASAL2 CLDND1 SVIL BICRAL IQGAP1 ALG13 TMEM168 ID4 SLC49A4 MYLIP ARHGAP12 PDZD2 GLTP GATM NHLRC2 TRIM33 ATXN7 CDC37L1 SLC9C1
PLEKHG1 REL GNAI1 NMNAT3 PRDM1 CACNB4 RNASE6 IL33 DLG5 ATG2B GJA1 FHIP1A XK MAFB SHOC2 NPY1R PEX13 ZBTB33 FOXQ1 GIPC2 BRD10 SH3RF2 PPM1B TMPRSS11GP POLR2M
SLAIN2 SLC22A5 ZNF431 BTC PER3 DPP8 RP11-452N17.1 USP6 RP11-569G9.7 PCDHB14 COBLL1 LMBRD2 SRRM1 NFAT5 TRPM7 PREPL KCTD18 C11orf71 IRAG2 LSM14A PANK1 SELENOP GAPVD1 FZD6 CNTNAP3B

Transcription factor: NCOA3 (nuclear receptor coactivator 3)
